BLOC-1 complex
Saccharomyces cerevisiae S288C, Gene Ontology annotations

A protein complex required for the biogenesis of specialized organelles of the endosomal-lysosomal system, such as melanosomes and platelet dense granules. Many of the protein subunits are conserved between mouse and human; the mouse complex contains the Pallidin, Muted, Cappuccino, Dysbindin, Snapin, BLOS1, BLOS2, AND BLOS3 proteins.

Identifier: GO:0031083
Parent terms: is a BLOC complex
Aspect: cellular component
Evidence codes: IBA biological aspect of ancestor; IDA direct assay; IEA electronic annotation; IPI physical interaction; ISA sequence alignment

Genes annotated directly (6):
- VAB2 (Vab2p): part of, IDA PMID:23547030; IPI PMID:23547030
- SNN1 (Snn1p): part of, IDA PMID:23547030; IPI PMID:23547030; ISA PMID:21159114
- BLS1 (Bls1p): part of, IDA PMID:23547030; IPI PMID:23547030; ISA PMID:21159114
- CNL1 (Cnl1p): part of, IDA PMID:23547030; IPI PMID:23547030; IEA; IBA; 1 more
- KXD1 (Kxd1p): part of, IDA PMID:23547030; IPI PMID:23547030; IBA
- BLI1 (Bli1p): part of, IDA PMID:23547030; IPI PMID:23547030
